# negative regulation of prostaglandin secretion (GO:0032307)

Organism: Mus musculus
Source: miEAA, GO Annotations indirect mature

microRNAs (3):
mmu-miR-224-5p mmu-miR-181a-5p mmu-miR-24-3p
